PD129925
Homo sapiens, Probes & Drugs

Targets (9):
- HTR1A (5-hydroxytryptamine receptor 1A): biochemical pActivity 5.55
- HTR2A (5-hydroxytryptamine receptor 2A): biochemical pActivity 5.52
- HTR2C (5-hydroxytryptamine receptor 2C): biochemical pActivity 5.36
- HTR3A (5-hydroxytryptamine receptor 3A): biochemical pActivity 9.64
- HTR3B (5-hydroxytryptamine receptor 3B): biochemical pActivity 9.64
- HTR3C (5-hydroxytryptamine receptor 3C): biochemical pActivity 9.64
- HTR3D (5-hydroxytryptamine receptor 3D): biochemical pActivity 9.64
- HTR3E (5-hydroxytryptamine receptor 3E): biochemical pActivity 9.64
- SLC6A4 (solute carrier family 6 member 4): biochemical pActivity 4.92
